# DR1 (down-regulator of transcription 1)

Organism: Homo sapiens
Source: TFLink, small- and large-scale evidence

Targets (4):
NR1I2, TBP, PTGS2, NR2C2
